# arthrogryposis multiplex congenita

Organism: Drosophila melanogaster
Source: Alliance of Genome Resources disease annotations
Evidence codes: IEA electronic annotation

A nervous system disease that is characterized by development of multiple joint contractures affecting two or more areas of the body prior to birth.

Associated genes (11):
- Arms (Ankyrin repeat-rich membrane spanning): implicated via orthology, IEA based on KIDINS220 (Hsa)
- Gle1 (Gle1 RNA export mediator): implicated via orthology, IEA based on GLE1 (Hsa)
- Mhc (Myosin heavy chain): implicated via orthology, IEA based on MYH8 (Hsa)
- Msp300 (Muscle-specific protein 300 kDa): implicated via orthology, IEA based on SYNE1 (Hsa)
- nAChRalpha1 (nicotinic Acetylcholine Receptor alpha1): implicated via orthology, IEA based on CHRND (Hsa)
- nAChRalpha3 (nicotinic Acetylcholine Receptor alpha3): implicated via orthology, IEA based on CHRNA1 (Hsa)
- nAChRbeta1 (nicotinic Acetylcholine Receptor beta1): implicated via orthology, IEA based on CHRNA1 (Hsa), CHRND (Hsa), CHRNG (Hsa)
- niki (nimA-like kinase): implicated via orthology, IEA based on NEK9 (Hsa)
- tho2 (tho2): implicated via orthology, IEA based on THOC2 (Hsa)
- Vps33B (Vacuolar protein sorting 33B): implicated via orthology, IEA based on VPS33B (Hsa)
- wupA (wings up A): implicated via orthology, IEA based on TNNI2 (Hsa)

Further genes annotated to more specific terms (34):
CG1909, mbo, Piezo, CG43373, up, Nepl8, Pzl, MnM, CG1951, Nep7, Nrx-IV, Tm2, Nep5, Nep6, Drp1, Ercc1, Torsin, Nepl6, Nrk, MAGE, Xpd, stl, shot, shi, Nepl20,
Vps16B, Uba1, Tm1, Cyfip, Egfr, sktl, Plod, frma, Mlc2

Identifier: DOID:0080954
Synonyms: amyoplasia congenita; arthrogryposes; Arthrogryposis; arthrogryposis multiplex congenita (AMC); Congenital Arthromyodysplasia; congenital arthromyodysplasias
Parent terms: is a autosomal recessive disease; is a muscular disease; is a physical disorder; is a arthropathy; is a Musculoskeletal Abnormalities
Child terms with annotated genes: distal arthrogryposis (20); ARC syndrome (2); Bruck syndrome (1); lethal congenital contracture syndrome (10); cerebrooculofacioskeletal syndrome 2 (1); cerebrooculofacioskeletal syndrome 4 (1); arthrogryposis multiplex congenita-3 (1); arthrogryposis multiplex congenita-4 (1); arthrogryposis multiplex congenita-5 (1); fetal akinesia deformation sequence syndrome (3)
